Organism: Homo sapiens
Source: Enrichr library PheWeb 2019
Set type: genes mapped to variants associated with a trait
Resource: http://pheweb.sph.umich.edu/

Genes (31):
COL5A1, ADAMTS9, RSRC2, ASCL4, SLC25A23, KIAA1614, AMY1C, ASIC2, ZFPM2, PRKAR1B, ZCCHC8, POU5F1B, INTS7, RP11-497E19.2, COX6A1P2, KNTC1, PIM1, TMSB4X, CACNA2D3, CADM2, RGS7BP, COIL, FLJ45079, CDH10, STXBP1,
SULF2, ERCC4, SMOX, PRKN, TENM2, TRIML1

Gene set: Sepsis and SIRS
